Organism: Homo sapiens
Source: Harmonizome dataset CTD Gene-Chemical Interactions
Set type: chemical
Association: gene-chemical associations by manual literature curation
Measurement: association by literature curation

Genes (11):
CYP2B6, CYP3A4, CYP3A7, FOXO1, G6PC1, HNF4A, NCOA1, NR0B1, NR1I2, NR1I3, RXRA

Set: 6-(4-chlorophenyl)imidazo(2,1-b)(1,3)thiazole-5-carbaldehyde O-(3,4-dichlorobenzyl)oxime
An imidazothiazole that has formula C19H12Cl3N3OS. (Chemical Entities of Biological Interest Ontology, CHEBI_47318)
Link: http://ctdbase.org/detail.go?type=chem&acc=C475093
